Set: Ewings Sarcoma-Primitive Neuroectodermal Tumor (Pnet)
Species: Homo sapiens
Database: Harmonizome dataset DisGeNET Gene-Disease Associations
Link: https://www.disgenet.org/browser/0/1/0/C0684337
Set type: disease
Association: gene-disease associations curated from genetic association studies
Measurement: genetic association by data aggregation from genome-wide association and other genetic association studies

Genes (114):
- RPE65 (retinoid isomerohydrolase RPE65)
- MYCN (MYCN proto-oncogene, bHLH transcription factor)
- GAPDH (glyceraldehyde-3-phosphate dehydrogenase)
- DCLK1 (doublecortin like kinase 1)
- ERG (ETS transcription factor ERG)
- ENO2 (enolase 2)
- BCOR (BCL6 corepressor)
- POMC (proopiomelanocortin)
- PIK3CD (phosphatidylinositol-4,5-bisphosphate 3-kinase catalytic subunit delta)
- CHEK2 (checkpoint kinase 2)
- F3 (coagulation factor III, tissue factor)
- STK11 (serine/threonine kinase 11)
- PGP (phosphoglycolate phosphatase)
- CHGB (chromogranin B)
- ERBB2 (erb-b2 receptor tyrosine kinase 2)
- S100A1 (S100 calcium binding protein A1)
- PAX3 (paired box 3)
- S100B (S100 calcium binding protein B)
- CDK9 (cyclin dependent kinase 9)
- NF1 (neurofibromin 1)
- NEFL (neurofilament light chain)
- FLI1 (Fli-1 proto-oncogene, ETS transcription factor)
- KRT19 (keratin 19)
- FLT3 (fms related receptor tyrosine kinase 3)
- PTEN (phosphatase and tensin homolog)
- LIAT1 (ligand of ATE1)
- DLEU7 (deleted in lymphocytic leukemia 7)
- LIF (LIF interleukin 6 family cytokine)
- VIM (vimentin)
- FGF2 (fibroblast growth factor 2)
- NGFR (nerve growth factor receptor)
- BCL2 (BCL2 apoptosis regulator)
- TH (tyrosine hydroxylase)
- SYT1 (synaptotagmin 1)
- IL1B (interleukin 1 beta)
- CEACAM5 (CEA cell adhesion molecule 5)
- CD58 (CD58 molecule)
- CD34 (CD34 molecule)
- BRCA2 (BRCA2 DNA repair associated)
- HRAS (HRas proto-oncogene, GTPase)
- HDAC5 (histone deacetylase 5)
- ETV4 (ETS variant transcription factor 4)
- PHF5A (PHD finger protein 5A)
- MGMT (O-6-methylguanine-DNA methyltransferase)
- GIPR (gastric inhibitory polypeptide receptor)
- GFAP (glial fibrillary acidic protein)
- ABO (ABO, alpha 1-3-N-acetylgalactosaminyltransferase and alpha 1-3-galactosyltransferase)
- TBC1D9 (TBC1 domain family member 9)
- CDKN2A (cyclin dependent kinase inhibitor 2A)
- ABCC1 (ATP binding cassette subfamily C member 1 (ABCC1 blood group))
- VHL (von Hippel-Lindau tumor suppressor)
- ADGRF3 (adhesion G protein-coupled receptor F3)
- EWSR1 (EWS RNA binding protein 1)
- CDK2 (cyclin dependent kinase 2)
- SMS (spermine synthase)
- GRP (gastrin releasing peptide)
- GRM1 (glutamate metabotropic receptor 1)
- B3GAT1 (beta-1,3-glucuronyltransferase 1)
- KIT (KIT proto-oncogene, receptor tyrosine kinase)
- TNF (tumor necrosis factor)
- KRT20 (keratin 20)
- TP63 (tumor protein p63)
- SS18 (SS18 subunit of BAF chromatin remodeling complex)
- CKAP4 (cytoskeleton associated protein 4)
- GH1 (growth hormone 1)
- NR0B1 (nuclear receptor subfamily 0 group B member 1)
- EGFR (epidermal growth factor receptor)
- HPR (haptoglobin-related protein)
- MDM2 (MDM2 proto-oncogene)
- DMBT1 (deleted in malignant brain tumors 1)
- ABCB1 (ATP binding cassette subfamily B member 1)
- ASAH1 (N-acylsphingosine amidohydrolase 1)
- SMARCB1 (SWI/SNF related BAF chromatin remodeling complex subunit B1)
- INA (internexin neuronal intermediate filament protein alpha)
- MYC (MYC proto-oncogene, bHLH transcription factor)
- PIK3CB (phosphatidylinositol-4,5-bisphosphate 3-kinase catalytic subunit beta)
- EZH2 (enhancer of zeste 2 polycomb repressive complex 2 subunit)
- CD6 (CD6 molecule)
- PIK3CG (phosphatidylinositol-4,5-bisphosphate 3-kinase catalytic subunit gamma)
- ITGA2 (integrin subunit alpha 2)
- GLS (glutaminase)
- UCHL1 (ubiquitin C-terminal hydrolase L1)
- CDK4 (cyclin dependent kinase 4)
- NTRK1 (neurotrophic receptor tyrosine kinase 1)
- PIK3CA (phosphatidylinositol-4,5-bisphosphate 3-kinase catalytic subunit alpha)
- ATRX (ATRX chromatin remodeler)
- TUBB3 (tubulin beta 3 class III)
- HMMR (hyaluronan mediated motility receptor)
- SYP (synaptophysin)
- DCC (DCC netrin 1 receptor)
- BRS3 (bombesin receptor subtype 3)
- STK33 (serine/threonine kinase 33)
- FUS (FUS DNA/RNA binding protein)
- MRC1 (mannose receptor C-type 1)
- B2M (beta-2-microglobulin)
- PAWR (pro-apoptotic WT1 regulator)
- UVRAG (UV radiation resistance associated)
- CTNNB1 (catenin beta 1)
- CDH2 (cadherin 2)
- PDGFRA (platelet derived growth factor receptor alpha)
- BHLHE22 (basic helix-loop-helix family member e22)
- FLII (FLII actin remodeling protein)
- SSTR2 (somatostatin receptor 2)
- CHGA (chromogranin A)
- CCND1 (cyclin D1)
- TP53 (tumor protein p53)
- GCGR (glucagon receptor)
- ZBTB16 (zinc finger and BTB domain containing 16)
- CD99 (CD99 molecule (Xg blood group))
- NGF (nerve growth factor)
- IGF1 (insulin like growth factor 1)
- SNAI2 (snail family transcriptional repressor 2)
- NRG1 (neuregulin 1)
- OPRK1 (opioid receptor kappa 1)
